Phenotype: insulin resistance
Species: Mus musculus
Database: Mouse Genome Informatics, Mammalian Phenotype annotations of single-gene genotypes
Description: diminished effectiveness of insulin in lowering plasma glucose levels
Identifier: MP:0005331
Synonyms: decreased insulin sensitivity; impaired insulin sensitivity; reduced insulin sensitivity
Parent terms: is a abnormal glucose homeostasis

Genes whose perturbation gives this phenotype (179):
- Mir485: Mir485<em1Ycao>/Mir485<em1Ycao> PMID:36161914
- Lcmt1 (leucine carboxyl methyltransferase 1): Lcmt1<Gt(CSC099)Byg>/Lcmt1<Gt(CSC099)Byg> PMID:23840384
- C1ql4: C1ql4<tm1Lex>/C1ql4<tm1Lex> PMID:35579659
- Appl1: Appl1<Gt(RRS819)Byg>/Appl1<Gt(RRS819)Byg> PMID:24813896
- Agap2: Agap2<tm1.1Kye>/Agap2<tm1.1Kye> PMID:21720388
- Mgat4a: Mgat4a<tm1.1Jxm>/Mgat4a<tm1.1Jxm> PMID:16377570
- Agtrap: Agtrap<tm1Tamk>/Agtrap<tm1Tamk> PMID:23902639
- Foxo1 (forkhead box O1): Foxo1<tm2.1Dac>/Foxo1<tm2.1Dac> PMID:22055502
- mt-Tl1: mt-Tl1<m1Jiha> PMID:35998911
- Adipor1: Adipor1<tm1Tka>/Adipor1<tm1Tka> PMID:17268472
- Pik3ca: Pik3ca<tm1Bvan>/Pik3ca<+> PMID:16625210
- Cyth3: Cyth3<tm2a(KOMP)Wtsi>/Cyth3<tm2a(KOMP)Wtsi> PMID:30837656
- Fam13a: Fam13a<tm1e(KOMP)Wtsi>/Fam13a<tm1e(KOMP)Wtsi> PMID:29386390
- C1qtnf9: C1qtnf9<tm1(KOMP)Vlcg>/C1qtnf9<tm1(KOMP)Vlcg> PMID:24473438
- Ccar2: Ccar2<tm1Dac>/Ccar2<tm1Dac> PMID:26074075
- Rps6ka3: Rps6ka3<tm1Ljg>/Y PMID:12765942
- Cort: Cort<tm1Ldl>/Cort<tm1Ldl> PMID:21971153
- Ppp1r3c: Ppp1r3c<tm1Ars>/Ppp1r3c<+> PMID:12727934
- Crebbp: Crebbp<tm1Few>/Crebbp<+> PMID:15146178
- Pcsk1: Pcsk1<mpc242H>/Pcsk1<mpc242H> PMID:27534441
- Gckr: Gckr<tm1Bms>/Gckr<tm1Bms> PMID:10588736
- Gck: Gck<m1Rge>/Gck<+> PMID:19952346
- 2010003K11Rik (RIKEN cDNA 2010003K11 gene): 2010003K11Rik<em1Cya>/2010003K11Rik<em1Cya> PMID:35093589
- Kmt2b: Kmt2b<Gena263>/Kmt2b<+> PMID:23826075; Kmt2b<m1H>/Kmt2b<+> PMID:23826075; Kmt2b<tm1Afst>/Kmt2b<+> PMID:23826075
- Mir10b: Mir10b<em1Rosay>/Mir10b<em1Rosay> PMID:37723933
- Ctf1: Ctf1<tm1Msd>/Ctf1<tm1Msd> PMID:21803294
- Sirt3: Sirt3<tm1.1Fwa>/Sirt3<tm1.1Fwa> PMID:21856199
- Gt(ROSA)26Sor: Gt(ROSA)26Sor<tm31(H1/tetO-RNAi:Insr)Arte>/Gt(ROSA)26Sor<+> PMID:17376804; Gt(ROSA)26Sor<tm3(H1/tetO-RNAi:Mir143)Jcbr>/Gt(ROSA)26Sor<+> PMID:21441927
- Ppp2r2a: Ppp2r2a<igt10>/Ppp2r2a<+> PMID:26868295
- Cavin1: Cavin1<tm1Pfp>/Cavin1<tm1Pfp> PMID:18840361
- Dcaf11: Dcaf11<tm1d(KOMP)Wtsi>/Dcaf11<tm1d(KOMP)Wtsi> PMID:38767782
- Sik2: Sik2<tm1Lex>/Sik2<tm1Lex> PMID:24898145
- Prkaa2 (protein kinase, AMP-activated, alpha 2 catalytic subunit): Prkaa2<tm1.1Vio>/Prkaa2<tm1.1Vio> PMID:12511592
- Ralgapa1: Ralgapa1<tm1.1Schen>/Ralgapa1<tm1.1Schen> PMID:30989113
- Apoc3: Apoc3<tm1Unc>/Apoc3<tm1Unc> PMID:15734841
- Pnliprp1: Pnliprp1<tm1Smoc>/Pnliprp1<tm1Smoc> PMID:21115337
- Wrn: Wrn<tm1Led>/Wrn<tm1Led> PMID:16330174
- Ankrd26: Ankrd26<Gt(XK525)Byg>/Ankrd26<Gt(XK525)Byg> PMID:18162531
- Aida: Aida<tm1.1Scli>/Aida<tm1.1Scli> PMID:29617643
- Sesn2: Sesn2<Gt(RRJ141)Byg>/Sesn2<Gt(RRJ141)Byg> PMID:22958918
- Tnfaip3: Tnfaip3<m1Apb>/Tnfaip3<m1Apb> PMID:35464428
- Prlh: Prlh<tm1Taon>/Prlh<tm1Taon> PMID:19033670
- Alx3: Alx3<tm1Hubr>/Alx3<tm1Hubr> PMID:21104068
- Insr: Insr<tm1Shs>/Insr<+> PMID:15713666; Insr<tm1Dac>/Insr<+> PMID:18288891; Insr<tm1Dac>/Insr<+> PMID:26868295
- Pnlip: Pnlip<tm1Dyh>/Pnlip<tm1Dyh> PMID:17604277
- Nqo1: Nqo1<tm1Akj>/Nqo1<tm1Akj> PMID:11309386
- Ceacam2 (CEA cell adhesion molecule 2): Ceacam2<tm1Snaj>/Ceacam2<tm1Snaj> PMID:20381490
- Ncoa3: Ncoa3<tm1.1Bwo>/Ncoa3<tm1.1Bwo> PMID:20534466
- Kdm3a: Kdm3a<tm1.1Jsak>/Kdm3a<tm1.1Jsak> PMID:19624751
- Adipoq: Adipoq<tm1Tka>/Adipoq<tm1Tka> PMID:12032136; Adipoq<tm1Tka>/Adipoq<+> PMID:12032136; Adipoq<tm1Ish>/Adipoq<tm1Ish> PMID:12068289
- Slc6a19: Slc6a19<tm1Dgen>/Slc6a19<tm1Dgen> PMID:21636576
- Hrh3: Hrh3<tm1Kot>/Hrh3<tm1Kot> PMID:12488429
- Pdia6 (protein disulfide isomerase associated 6): Pdia6<em1Btlr>/Pdia6<m1Btlr> PMID:31985756
- Gnas: Gnas<tm4Lsw>/Gnas<+> PMID:15883378
- Gpam: Gpam<tm1.1Dali>/Gpam<tm1.1Dali> PMID:18339309
- Slc39a8: Slc39a8<tm1.1Brvo>/Slc39a8<tm1.1Brvo> PMID:35784893
- Pik3r1: Pik3r1<tm1.1Geno>/Pik3r1<+> PMID:26974159
- Otp: Otp<M1H>/Otp<+> PMID:29107289; Otp<tm1Asim>/Otp<+> PMID:29107289
- Trp53inp1: Trp53inp1<tm1Acar>/Trp53inp1<tm1Acar> PMID:25828351
- Irs1: Irs1<tm1Jos>/Irs1<tm1Jos> PMID:7526222; Irs1<tm1Tka>/Irs1<tm1Tka> PMID:7969452; Irs1<tm1Tka>/Irs1<tm1Tka> PMID:12810606; 2 more
- Pm20d1: Pm20d1<em1Brsp>/Pm20d1<em1Brsp> PMID:29967167
- Ptcd1: Ptcd1<tm1(KOMP)Vlcg>/Ptcd1<+> PMID:28835921
- Prdx3: Prdx3<tm1Hjha>/Prdx3<tm1Hjha> PMID:21902452
- Esr1: Esr1<tm1Ksk>/Esr1<tm1Ksk> PMID:11095962; Esr1<tm1Ksk>/Esr1<tm1Ksk> PMID:19366879; Esr1<tm1Ksk>/Esr1<tm1Ksk> PMID:11070086
- Cpe: Cpe<tm1Yplo>/Cpe<tm1Yplo> PMID:15358678
- Ces1g (carboxylesterase 1G): Ces1g<tm1Reli>/Ces1g<tm1Reli> PMID:22806626
- Plaat3: Plaat3<tm1.1Hsul>/Plaat3<tm1.1Hsul> PMID:19136964
- Ninj2: Ninj2<em1Cqxu>/Ninj2<em1Cqxu> PMID:36504350
- Ldlr: Ldlr<tm1Her>/Ldlr<tm1Her> PMID:12847522
- Ppp1r3a: Ppp1r3a<tm1Ptwc>/Ppp1r3a<tm1Ptwc> PMID:12606498
- Cthrc1: Cthrc1<tm1Vli>/Cthrc1<tm1Vli> PMID:23056600
- Irs2: Irs2<tm1Tka>/Irs2<tm1Tka> PMID:11078455; Irs2<tm1Mfw>/Irs2<tm1Mfw> PMID:18288891
- Ffar4: Ffar4<tm1Gdds>/Ffar4<tm1Gdds> PMID:22343897
- Stx4a: Stx4a<tm1Jpes>/Stx4a<+> PMID:11375421
- Tnni3k: Tnni3k<B>/Tnni3k<B> PMID:37628941
- Slu7: Slu7<tm1a(KOMP)Wtsi>/Slu7<+> PMID:34170569
- Trarg1: Trarg1<tm1a(KOMP)Wtsi>/Trarg1<tm1a(KOMP)Wtsi> PMID:26629404
- Wdtc1: Wdtc1<Gt(RRF015)Byg>/Wdtc1<+> PMID:17767906
- Cpt1c: Cpt1c<tm1Mdln>/Cpt1c<tm1Mdln> PMID:16651524; Cpt1c<tm1Dhwu>/Cpt1c<tm1Dhwu> PMID:19224198
- Gys2: Gys2<tm1.1Arte>/Gys2<tm1.1Arte> PMID:23990365
- Ces2a: Ces2a<tm1(KOMP)Vlcg>/Ces2a<tm1(KOMP)Vlcg> PMID:37059417
- Fabp4: Fabp4<tm1Brsp>/Fabp4<tm1Brsp> PMID:8910278
- Sh2b1: Sh2b1<tm1Lr>/Sh2b1<tm1Lr> PMID:15314154
- Terf2ip: Terf2ip<tm1.2Tdl>/Terf2ip<tm1.2Tdl> PMID:23791522
- Ank2: Ank2<tm2.1Bnt>/Ank2<tm2.1Bnt> PMID:26168218; Ank2<tm3.1Bnt>/Ank2<tm3.1Bnt> PMID:26168218
- Creld2: Creld2<tm1.1Emass>/Creld2<tm1.1Emass> PMID:34549824
- Lcn2: Lcn2<tm1Aade>/Lcn2<tm1Aade> PMID:20332347
- Ppargc1b: Ppargc1b<tm1Lowl>/Ppargc1b<tm1Lowl> PMID:17141629
- Ism1: Ism1<em1.1Kajs>/Ism1<em1.1Kajs> PMID:34348115
- C2cd5: C2cd5<Gt(IST12020E4)Tigm>/C2cd5<Gt(IST12020E4)Tigm> PMID:29378832
- Lpin1: Lpin1<fld>/Lpin1<fld> PMID:10884287; Lpin1<fld-2J>/Lpin1<fld-2J> PMID:11138012
- Nos3: Nos3<tm1Plh>/Nos3<tm1Plh> PMID:10905473; Nos3<tm1Unc>/Nos3<tm1Unc> PMID:11457755; Nos3<tm2.1Plh>/Nos3<tm2.1Plh> PMID:23291238
- Akt2: Akt2<tm1Rsg>/Akt2<tm1Rsg> PMID:12843127; Akt2<tm1.1Mbb>/Akt2<tm1.1Mbb> PMID:11387480; Akt2<tm1Hem>/Akt2<tm1Hem> PMID:16923958; 1 more
- a: A<y>/a PMID:5468422
- C1qtnf1: C1qtnf1<tm1Lex>/C1qtnf1<tm1Lex> PMID:27555298
- Akr1b7: Akr1b7<tm1.1Anm>/Akr1b7<tm1.1Anm> PMID:22851578
- Adipor2: Adipor2<tm1Tka>/Adipor2<tm1Tka> PMID:17268472
- Betalinc1: Betalinc1<tm1Suss>/Betalinc1<tm1Suss> PMID:26944677
- Mlxipl: Mlxipl<tm1Kuy>/Mlxipl<tm1Kuy> PMID:15118080
- Enho: Enho<tm1.1Butl>/Enho<tm1.1Butl> PMID:22318315
- Mss51: Mss51<tm1(KOMP)Vlcg>/Mss51<tm1(KOMP)Vlcg> PMID:29913553
- Tlr5 (toll-like receptor 5): Tlr5<tm1Flv>/Tlr5<tm1Flv> PMID:20203013
- Cd38 (CD38 antigen): Cd38<tm1Lnd>/Cd38<tm1Lnd> PMID:17003338
- Il1r1 (interleukin 1 receptor, type I): Il1r1<tm1Imx>/Il1r1<tm1Imx> PMID:16644674
- Prkab2: Prkab2<tm1.1Grst>/Prkab2<tm1.1Grst> PMID:20855892; Prkab2<Gt(AL0483)Wtsi>/Prkab2<Gt(AL0483)Wtsi> PMID:22586267
- Cav1: Cav1<tm1Mls>/Cav1<tm1Mls> PMID:12660144; Cav1<tm1Mls>/Cav1<tm1Mls> PMID:22326219
- Grm8: Grm8<tm1Duv>/Grm8<tm1Duv> PMID:16045496
- Lipa: Lipa<tm1Hodu>/Lipa<tm1Hodu> PMID:11290820
- Kbtbd2: Kbtbd2<m1Btlr>/Kbtbd2<m1Btlr> PMID:27708159; Kbtbd2<em1Btlr>/Kbtbd2<em1Btlr> PMID:27708159
- 4833411C07Rik: 4833411C07Rik<em1Cecad>/4833411C07Rik<em1Cecad> PMID:32005828
- Sim1: Sim1<Rgsc646>/Sim1<+>
- Mfap2: Mfap2<tm1a(KOMP)Wtsi>/Mfap2<tm1a(KOMP)Wtsi> PMID:27445989
- Hmga1: Hmga1<tm1Brun>/Hmga1<tm1Brun> PMID:15924147; Hmga1<tm1Brun>/Hmga1<+> PMID:15924147
- Steap4: Steap4<tm1Dgen>/Steap4<tm1Dgen> PMID:17482547
- Ncor2: Ncor2<tm1Rev>/Ncor2<tm1Rev> PMID:19066220
- Lztfl1: Lztfl1<tm1.3Zpl>/Lztfl1<tm1.3Zpl> PMID:30423168
- Stxbp3: Stxbp3<tm1Jpes>/Stxbp3<+> PMID:15734838
- Lep: Lep<ob>/Lep<ob> PMID:25144618; Lep<ob>/Lep<ob> PMID:16394172; Lep<ob>/Lep<ob> PMID:17465682; 2 more
- Angptl6 (angiopoietin-like 6): Angptl6<tm1Yo>/Angptl6<tm1Yo> PMID:15778720
- Arfgef3: Arfgef3<tm1Hong>/Arfgef3<tm1Hong> PMID:24711543
- Ins2: Ins2<C95S>/Ins2<+> PMID:17303807; Ins2<Akita>/? PMID:17911348
- Slc2a4 (solute carrier family 2 (facilitated glucose transporter), member 4): Slc2a4<tm1Mch>/Slc2a4<tm1Mch> PMID:7675081; Slc2a4<tm1Mch>/Slc2a4<+> PMID:9312184
- Nos1: Nos1<tm1Plh>/Nos1<tm1Plh> PMID:10905473
- Htr2c: Htr2c<tm1Jul>/Y PMID:9771748
- Trib1: Trib1<tm1Aki>/Trib1<tm1Aki> PMID:23515163
- Lncenc1 (long non-coding RNA, embryonic stem cells expressed 1): Lncenc1<em1Smoc>/Lncenc1<em1Smoc> PMID:33059001; Lncenc1<em2Smoc>/Lncenc1<em2Smoc> PMID:33059001
- Lmna: Lmna<tm1Stw>/Lmna<+> PMID:11855819; Lmna<em1Fenz>/Lmna<+> PMID:36583724
- Pparg: Pparg<tm1Auw>/Pparg<tm1Auw> PMID:14603033; Pparg<tm1Yec>/Pparg<tm1Yec> PMID:15249658; Pparg<tm1Lja>/Pparg<+> PMID:15716267; 1 more
- Lrp5: Lrp5<tm1Jsak>/Lrp5<tm1Jsak> PMID:12509515
- Agpat2: Agpat2<tm1Garg>/Agpat2<tm1Garg> PMID:19187773
- Il11: Il11<tm1Moto>/Il11<tm1Moto> PMID:36424386
- Dbh: Dbh<tm1Rpa>/Dbh<tm1Rpa> PMID:12959968
- Ddit3: Ddit3<tm2.1Dron>/Ddit3<tm2.1Dron> PMID:24662293
- Letmd1: Letmd1<em1Mbp>/Letmd1<em1Mbp> PMID:34910916
- Mstn: Mstn<lean>/Mstn<lean> PMID:19208906
- Ppara: Ppara<tm1Gonz>/Ppara<tm1Gonz> PMID:11723064
- Fcor (Foxo1 corepressor): Fcor<tm1Jnak>/Fcor<tm1Jnak> PMID:22510882
- Lepr: Lepr<db>/Lepr<db> PMID:17268472; Lepr<db>/Lepr<db> PMID:12136396; Lepr<db-NCSU>/Lepr<db-NCSU> PMID:10666131; 8 more
- Socs2: Socs2<tm1Wehi>/Socs2<tm1Wehi> PMID:22562833
- Cep19: Cep19<tm2.1Jmgi>/Cep19<tm2.1Jmgi> PMID:24268657
- Lipe: Lipe<tm1Land>/Lipe<tm1Land> PMID:12835327
- Plin5: Plin5<tm1e(KOMP)Wtsi>/Plin5<tm1e(KOMP)Wtsi> PMID:25161888
- Zeb1: Zeb1<Tw>/Zeb1<+> PMID:21980308; Zeb1<tm1.1Ajg>/Zeb1<tm2.1Ajg> PMID:21980308
- Thra (thyroid hormone receptor alpha): Thra<tm1Brnt>/Thra<+> PMID:12869545; Thra<tm1.1Fcas>/Thra<tm1.1Fcas> PMID:21914860
- Hadha: Hadha<tm1Jib>/Hadha<+> PMID:15887119
- Lnpep: Lnpep<tm1Ske>/Lnpep<tm1Ske> PMID:11884418
- Trpc4ap: Trpc4ap<em1Cya>/Trpc4ap<em1Cya> PMID:30765221
- Serpina12: Serpina12<tm1Jwada>/Serpina12<tm1Jwada> PMID:22837305
- Pik3c2g: Pik3c2g<tm1Ehi>/Pik3c2g<tm1Ehi> PMID:26100075
- Atm: Atm<tm1Pmc>/Atm<tm1Pmc> PMID:25683718; Atm<tm1Pmc>/Atm<+> PMID:25683718
- Cyp19a1: Cyp19a1<tm1Toda>/Cyp19a1<tm1Toda> PMID:12553872
- Pde3b: Pde3b<tm1Yhc>/Pde3b<tm1Yhc> PMID:17143332
- Prkag2: Prkag2<tm1.1Geno>/Prkag2<tm1.1Geno> PMID:27133129
- Col5a3: Col5a3<tm1Dgr>/Col5a3<tm1Dgr> PMID:21293061
- Pdpk1: Pdpk1<tm1Dral>/Pdpk1<tm1Dral> PMID:18347057
- Tbc1d4: Tbc1d4<tm1.1Arte>/Tbc1d4<tm1.1Arte> PMID:21195350; Tbc1d4<tm1Lex>/Tbc1d4<tm1Lex> PMID:23011063; Tbc1d4<tm1.2Arte>/Tbc1d4<tm1.2Arte> PMID:23078342
- Osmr: Osmr<tm1Mtan>/Osmr<tm1Mtan> PMID:24695736
- Becn2: Becn2<tm1.1Blev>/Becn2<+> PMID:23954414
- Rapgef3: Rapgef3<tm1Skc>/Rapgef3<tm1Skc> PMID:23825225
- Atp5if1: Atp5if1<em1Jpy>/Atp5if1<em1Jpy> PMID:34221868
- Adra1b: Adra1b<tm1Cta>/Adra1b<tm1Cta> PMID:14581480
- Alms1: Alms1<foz>/Alms1<foz> PMID:16516152
- Aldh1b1: Aldh1b1<tm1.1(KOMP)Vlcg>/Aldh1b1<tm1.1(KOMP)Vlcg> PMID:26518685
- Serpina3c: Serpina3c<em1Smoc>/Serpina3c<em1Smoc> PMID:35436587
- Clock: Clock<m1Jt>/Clock<m1Jt> PMID:20562852
- Nucks1: Nucks1<tm1.2Vter>/Nucks1<tm1.2Vter> PMID:24931609
- Bscl2: Bscl2<tm1.2Gliu>/Bscl2<tm1.2Gliu> PMID:21551454; Bscl2<tm1.1Lchan>/Bscl2<tm1.1Lchan> PMID:22269949; Bscl2<tm1Geno>/Bscl2<tm1Geno> PMID:23680914
- Pik3cb: Pik3cb<tm1.1Ehi>/Pik3cb<tm1.1Ehi> PMID:18780892
- Plscr3: Plscr3<tm1Sims>/Plscr3<tm1Sims> PMID:15328404
- Baiap2l1: Baiap2l1<tm1Zgh>/Baiap2l1<tm1Zgh> PMID:23896986
- Snap25: Snap25<tm1.1Bark>/Snap25<tm1.1Bark> PMID:26195742
- Cspg4: Cspg4<tm1Wbst>/Cspg4<tm1Wbst> PMID:22295099
- Lrp6: Lrp6<tm1Arma>/Lrp6<tm1Arma> PMID:24506864
- Wdfy2: Wdfy2<tm1.1Wgz>/Wdfy2<tm1.1Wgz> PMID:32641353
- Prlhr: Prlhr<tm1Askr>/Prlhr<tm1Askr> PMID:14742914
- Ncoa5: Ncoa5<tm1Hxia>/Ncoa5<+> PMID:24332041
- Sord (sorbitol dehydrogenase): Sord<em1Mko>/Sord<em1Mko> PMID:35687590
- Prdx5: Prdx5<tm1Dsle>/Prdx5<tm1Dsle> PMID:29777756
- Prex2: Prex2<Gt(AH0440)Wtsi>/Prex2<Gt(AH0440)Wtsi> PMID:24367090
